# RLF (RLF zinc finger)

Organism: Homo sapiens
Source: ChEA3 tissue library, circulatory
Content: genes co-expressed with the factor in samples of this tissue

Co-expressed genes (300):
ZNF654 ZBTB11 ZBTB1 MORC3 RLIM ZDBF2 ERCC6L2 ZBED6 BACH1 ZNF292 XRN1 RAPGEF6 ZNF451 MED13 DENND4A ZNF160 RP11-274B21.1 VCPIP1 AFTPH CEP350 ZFYVE16 ELF2 FEM1B USP37 HELZ
ERBIN ZNF555 UBR2 PIKFYVE BTAF1 SETX CHD1 RICTOR BIRC6 AGTPBP1 TOGARAM1 ATAD2B UBR5 BRWD1 CRYBG3 DMXL1 ZNF644 SLC60A2 RB1CC1 TAOK1 ZNF12 ZNF141 DENND4C SPAG9 RNF217
ZBTB10 ZMYM2 RIF1 RBAK SP3 GPATCH2L SBF2 SAMD8 PDK1 DYRK1A AC027612.3 ZNF460 USP34 PCNX1 RORA PHF3 ZNF417 RSBN1 NPAT SNX13 PIGA HMBOX1 PPP1R12A ZNF407 ZNF800
SLC25A39P1 KDM7A ZBTB43 ARFGEF1 HLA-DPB2 LTN1 TUT7 USP47 FGFR1OP2 KIF27 POLK KRT18P57 TVP23CP1 JMJD1C NBEAL1 ZNF264 PHF20L1 TET2 ARID2 SMC5 DOP1A LYST SPOPL TBC1D12 MLH3
EGLN1 ZBTB41 CEP85L KMT2C AUH KDM5A CHD2 ACAP1 BDP1 PTPN4 TTBK2 ZC3H11A BRAF CAP2P1 PPP4R2 ZNF148 CYLD FBXL3 ZNF615 TULP4 KLHL15 ANKRD36C CAPN7 GOLGB1 SLC2A5
RAX2 DMXL2 CCDC66 ARRDC3 PIK3CA IL1RAP SMG1P3 EDRF1 CACUL1 CCDC186 ZNF136 HECA KIDINS220 CTDSPL2 TCP11L2 EBLN2 OXR1 USP24 RHOT1 TRIM33 HAPSTR1 RP11-123C21.3 ANKRD36 RAB8B OTULIN
WHAMMP3 TMEM14EP NUFIP2 PTAR1 ZNF788P DST CLK4 RP11-214J9.1 USP15 ZZZ3 RP11-475E11.2 CRLF3 SMCHD1 GAPVD1 FABP7P1 VPS13C PUS10 UBE3A EDDM3CP BLTP1 PNRC1 BLTP3B ZNF426 PDE8A ZNF189
EFCAB13 ZNF548 ZFP30 CLK1 FBXL4 USP9X RP11-632K20.7 AC073052.1 FAM13A ZNF780A TVP23C ZMYM5 MIB1 ZNF586 EIF2AK3 ZNF283 GPBP1 SMAD4 ZNF638 KDM3A PKHD1 RP11-841C19.1 ZNF765 GTF3AP2 RP11-99A14.1
POC1B RPS20P15 MAP3K2 C9orf72 CEP95 TAF1D UBR1 ZNF808 RP11-406H23.5 PJA2 ACAP2 SPG11 PANK3 MTO1 ZNF639 RP11-437B10.1 DCP2 WDR7 FAM135B ZNF776 RGPD5 AGO3 RP11-673D15.8 WDR89 ZNF791
USP33 CHD9 ZNF470 VPS13D IPMK TBL1XR1 DUTP7 RALGAPA1 CENPC NSD3 EXOC8 KDM6A PAICSP6 CREBRF RANBP17 CPLANE1 SLC5A3 RP5-1163L11.2 ZNF667 RANBP2 AC002400.1 LRIG2 AC092881.1 APPL1 PDXDC2P
KCNJ13 RP11-160A9.3 WAPL FAM135A ZNF124 CEP295 RP11-252A24.2 RP11-188C12.2 ZBTB25 TASOR NUP58 TRIM23 SFMBT2 TUT4 RIC1 KIAA2012 ESCO1 RUFY3 ZDHHC17 ZNF611 AFF4 ZNF224 RP11-484L7.2 ADGB ZRANB1
FAM151B FER ZNF587B CNTLN ZNF44 REDIC1 KIAA1586 AP000769.1 NEK4 MYO9A PALS2 ZNF197 CTD-2381F24.1 ANGEL2 DNAJB14 SMG1P1 COX6CP17 B4GALNT2 TRAPPC8 ATP11B VPS8 SLC16A10 CYB5R4 RCVRN U51561.1
